# negative regulation of cell fate commitment

Organism: Rattus norvegicus
Source: Gene Ontology annotations
Aspect: biological process
Evidence codes: ISO sequence orthology

Any process that stops, prevents or reduces the frequency or rate of cell fate commitment. Cell fate commitment is the commitment of cells to specific cell fates and their capacity to differentiate into particular kinds of cells. Positional information is established through protein signals that emanate from a localized source within a cell (the initial one-cell zygote) or within a developmental field.

Genes annotated directly (1):
- Glis1 (GLIS family zinc finger 1): involved in, ISO

Genes annotated directly: acts upstream of or within, ISO (4):
- Nanog (Nanog homeobox)
- Nkx6-2 (NK6 homeobox 2)
- Sostdc1 (sclerostin domain containing 1)
- Spdef (SAM pointed domain containing ets transcription factor)

Further genes annotated to more specific terms (14):
- Loxl3 (lysyl oxidase-like 3)
- Hes1 (hes family bHLH transcription factor 1)
- Tbx21 (T-box transcription factor 21)
- Jak3 (Janus kinase 3)
- Casz1 (castor zinc finger 1)
- Gfi1 (growth factor independent 1 transcriptional repressor)
- Lgals1 (galectin 1)
- Dkk1 (dickkopf WNT signaling pathway inhibitor 1)
- Sfrp2 (secreted frizzled-related protein 2)
- Cd69 (Cd69 molecule)
- Mesp1 (mesoderm posterior bHLH transcription factor 1)
- Tnfsf18 (TNF superfamily member 18)
- Fzd7 (frizzled class receptor 7)
- Stat5a (signal transducer and activator of transcription 5A)

Identifier: GO:0010454
Parent terms: is a regulation of cell fate commitment; is a negative regulation of cell differentiation
Regulates: negatively regulates cell fate commitment
Child terms with annotated genes: negative regulation of cell fate specification (5); negative regulation of retinal cone cell fate commitment (1); negative regulation of cell fate determination (1); negative regulation of T-helper 17 cell lineage commitment (7)
